Acenocoumarol
Homo sapiens, Harmonizome dataset CTD Gene-Chemical Interactions

Link: http://ctdbase.org/detail.go?type=chem&acc=D000074
Set type: chemical
Association: gene-chemical associations by manual literature curation
Measurement: association by literature curation

Genes (8):
- ABCB1 (ATP binding cassette subfamily B member 1)
- APOE (apolipoprotein E)
- CYP1A2 (cytochrome P450 family 1 subfamily A member 2)
- CYP2C18 (cytochrome P450 family 2 subfamily C member 18)
- CYP2C19 (cytochrome P450 family 2 subfamily C member 19)
- CYP2C9 (cytochrome P450 family 2 subfamily C member 9)
- CYP4F2 (cytochrome P450 family 4 subfamily F member 2)
- VKORC1 (vitamin K epoxide reductase complex subunit 1)
